Transcription factor: CEBPZ (CCAAT enhancer binding protein zeta)
Species: Homo sapiens
Database: TFLink, small- and large-scale evidence

Targets (2030):
AAMP AARS1 AARSD1 ABCA7 ABCB10 ABCB8 ABCF2 ABHD17B ABHD2 ABHD8 ABL1 ABR ABT1 ACAA1 ACAD9 ACAP2 ACBD6 ACO2 ACOT8 ACOX1 ACOX3 ACTG1 ACTL6A ACTMAP ACTR1B
ACTR2 ACYP1 ADAMTSL5 ADAP2 ADAT2 ADK ADPRS ADRM1 ADSL AEN AFG2B AGFG2 AGPAT1 AHCY AIDA AIMP2 AIRIM AK2 AKAP17A AKAP8 AKAP8L AKR1D1 AKT1S1 AKTIP ALDH4A1
ALDH6A1 ALG1 ALG11 ALKBH3 ALKBH5 ALKBH6 ALKBH7 ALYREF AMBRA1 AMD1 AMOT ANAPC15 ANAPC2 ANAPC5 ANKHD1 ANKHD1-EIF4EBP3 ANKRD11 ANKRD16 ANKRD23 ANKRD27 ANKRD39 ANKRD40 ANKRD54 ANKS1A ANKZF1
ANP32A ANP32E AP2A1 AP3D1 AP3M2 AP4B1 AP4E1 AP4M1 AP5Z1 APC API5 APLP2 APMAP AQR ARAF ARF6 ARFGAP1 ARFIP2 ARHGAP19 ARHGEF18 ARHGEF19 ARID1A ARID4A ARID4B ARK2N
ARL16 ARL17A ARL2 ARL2-SNX15 ARL6IP6 ARMC6 ARMH1 ARMH3 ARMH4 ARPC4-TTLL3 ARRDC4 ARSK ARV1 ARVCF ASAP3 ASF1B ASPM ATF6B ATF7 ATF7-NPFF ATG13 ATG14 ATG16L1 ATG4B ATG9A
ATP13A1 ATP13A4 ATP5F1B ATP5F1C ATP5F1D ATP5F1E ATP5IF1 ATP5MC1 ATP5MC2 ATP5ME ATP5MF-PTCD1 ATP5MK ATP5PD ATP5PF ATP6AP1 ATP6AP2 ATP6V0A2 ATP6V1E1 ATP7B ATP8B3 ATPAF2 ATR AURKA AURKAIP1 B3GALT4
B4GALT7 BABAM1 BAG4 BAIAP3 BANF1 BAP18 BAZ1B BAZ2A BBS1 BBS10 BBS12 BBX BCAR3 BCAS3 BCL2L1 BCL2L13 BICD2 BIRC5 BLM BLOC1S1 BLOC1S3 BMAL1 BMS1 BNIP1 BOD1L1
BORCS8 BPGM BRCA1 BRD3OS BRF2 BRI3 BRIP1 BROX BRPF3 BTD BTG1 BTRC BUB3 BUD31 C10orf143 C11orf68 C11orf98 C12orf57 C12orf60 C12orf76 C14orf93 C19orf38 C19orf44 C19orf53 C19orf81
C21orf58 C22orf23 C22orf39 C2CD5 C2orf92 C5orf22 C5orf34 C6orf52 C8G C8orf33 C8orf76 C9orf85 CA13 CACTIN CAGE1 CALM1 CALM2 CALM3 CALR CALR3 CALU CAMTA1 CAND1 CANX CARF
CARS2 CASKIN2 CAT CBLB CBX5 CCAR2 CCDC12 CCDC13 CCDC137 CCDC146 CCDC15 CCDC159 CCDC28A CCDC28A-AS1 CCDC51 CCDC57 CCDC59 CCDC61 CCDC83 CCDC97 CCHCR1 CCNA2 CCNC CCNF CCNG1
CCNI CCNK CCNL2 CCP110 CCT6B CCT7 CCT8 CDC20 CDC23 CDC25A CDC25C CDC26 CDCA2 CDCA3 CDCA5 CDCA8 CDIPT CDK11B CDK12 CDK2AP2 CDK5RAP1 CDK5RAP3 CDKAL1 CDKN2C CDKN3
CDR2 CEBPG CENPA CENPK CENPM CENPP CENPQ CENPS CENPU CENPX CEP131 CEP152 CEP164 CEP20 CEP44 CEP68 CEP85 CEP89 CETN2 CETN3 CFAP20 CFAP36 CFAP410 CGGBP1 CHAF1A
CHCHD2 CHCHD3 CHCHD7 CHD6 CHD8 CHLSN CIC CIRBP CIT CIZ1 CKAP2L CKS1B CLASP1 CLCN6 CLDND1 CLIC1 CNBD2 CNDP1 CNOT1 CNOT10 CNOT3 CNPY3 COA4 COG2 COL11A1
COL1A2 COMMD2 COMMD9 COMT COMTD1 COPE COPG2 COPS2 COPS3 COPS4 COPS7B COPZ1 COQ4 COQ7 COQ8A COQ8B COX14 COX16 COX19 COX6B1 COX8A CPAP CPPED1 CPS1 CPSF1
CPSF4 CPSF7 CRBN CREB3L2 CREB3L3 CREB3L4 CREBRF CRHR1 CRIPAK CROT CRTC2 CRYZL1 CS CSKMT CSTF1 CTC1 CTNS CTPS1 CTSA CWC15 CWC25 CWF19L1 CYB5A CYB5B CYB5R5
CYCS CYLD CYP20A1 CYP2R1 CYTH2 DACT3 DAPK3 DARS2 DBP DCAF11 DCAF15 DCAF4 DCAF7 DCAKD DCBLD2 DCLRE1B DCP1A DCP1B DCTN1 DCTN3 DCTN4 DCTN5 DCTN6 DCTPP1 DCUN1D4
DDA1 DDOST DDX19A DDX19B DDX24 DDX39A DDX41 DDX49 DDX51 DDX55 DDX56 DEF8 DENND4A DENR DERL2 DERL3 DGCR8 DHCR7 DHODH DHPS DHX38 DHX8 DIAPH1 DIAPH3 DIS3
DLGAP5 DMAP1 DMWD DNAAF3 DNAJB4 DNAJB5 DNAJC11 DNAJC14 DNAJC30 DNAL4 DNM1 DNM2 DOCK4 DOLPP1 DPH1 DPH2 DPH7 DPP3 DPY19L3 DPY19L4 DRAP1 DRC10 DRC3 DROSHA DTWD1
DUS2 DUSP10 DUSP2 DVL2 DYNC2H1 DYNC2I1 DYNLRB1 DYNLT2 DZANK1 E2F1 E2F3 EARS2 ECD ECSIT EDC4 EDEM3 EEIG1 EFCAB11 EFNB2 EGLN2 EHBP1 EIF1 EIF1AD EIF2AK3 EIF2B1
EIF2B2 EIF2B3 EIF2D EIF3F EIF3M EIF4A1 EIF4B EIF5 ELAC2 ELAVL1 ELMO2 ELOC ELP4 EMC1 EMC3 EMC4 EMC9 EME2 EMG1 EML2 ENO1 ENPP3 ENSA ENTPD7 ENTR1
ENY2 EPHB3 EPM2AIP1 EPOR ERCC2 ERG28 ERI3 ERICH1 ERMARD ERP44 ESF1 ESPL1 ESR2 ESYT1 ETFDH ETV5 EVI5L EXOC2 EXOSC3 FAAP24 FAF1 FAHD1 FAM111B FAM117A FAM120AOS
FAM149B1 FAM156A FAM161A FAM220A FAM222B FAM227B FAM228B FAM32A FAM53C FAM76A FAM76B FAM78A FAM89B FAN1 FANCD2 FANCI FANCM FAR1 FASTKD2 FASTKD3 FBH1 FBRS FBXL6 FBXL9P FBXO15
FBXO24 FBXO45 FBXO7 FBXW5 FCGRT FDFT1 FEM1B FEM1C FER FERRY3 FGD6 FH FHIT FIBCD1 FICD FKBP14 FKBP1B FKBP3 FKBP5 FKBP8 FKBPL FLAD1 FLII FLOT1 FLYWCH2
FMC1 FNBP4 FOXK2 FRA10AC1 FRMD5 FRYL FTL FUS FXN FYN FZD1 FZR1 G3BP1 G6PD GABARAPL2 GABPA GALK2 GALNT18 GALNT4 GANAB GAR1 GARNL3 GATAD2A GATAD2B GATB
GATC GATM GBA1 GBF1 GCSH GDE1 GDI2 GEMIN7 GET3 GGCT GHITM GID4 GIN1 GINS2 GINS3 GLCCI1 GLIS1 GLO1 GLOD4 GLRX3 GLRX5 GMFG GNA11 GNA12 GNAZ
GNE GNG3 GNG4 GNPTG GOLGA3 GOLGB1 GOLIM4 GOLPH3L GORASP1 GOSR1 GOSR2 GOT1 GPALPP1 GPATCH3 GPBP1L1 GPC2 GPHN GPN2 GPN3 GPR108 GPR137 GPR137C GPR155 GPR180 GPR21
GPX4 GRIK4 GRK4 GRK6 GRN GRPEL1 GSC2 GSTCD GSTO2 GTF2E1 GTF2H3 GTF2H4 GTF2I GTF3C1 GTF3C3 GTF3C5 GTPBP1 GTPBP3 GTPBP6 GUCD1 GYS1 GZMB H1-2 H1-3 H2AJ
H2AX H2AZ1 H2AZ2 H2BC5 H3-3A HACL1 HAGH HAPSTR1 HASPIN HAUS5 HAVCR2 HBP1 HCCS HDAC1 HDAC11 HDAC4 HDAC6 HDGF HDGFL2 HEATR5A HECTD1 HELQ HERC3 HES4 HEXA
HEXD HEXIM1 HGH1 HGS HIBADH HINFP HINT2 HIP1 HIPK1 HIRA HJURP HLTF HMGA1 HMGCS1 HMGXB4 HMOX2 HNRNPA0 HNRNPA1 HNRNPAB HNRNPC HNRNPK HNRNPL HNRNPR HNRNPUL1 HNRNPUL2
HNRNPUL2-BSCL2 HOMEZ HPS4 HPS5 HRAS HROB HS3ST3B1 HSCB HSD17B12 HSF2 HSP90B1 HSPA1A HSPA1B HSPA5 HSPB6 HSPD1 HSPE1 HSPE1-MOB4 HTT HYCC1 IBA57 ICAM1 IDH1 IDH3B IDI1
IER5 IER5L IFFO1 IFI27L1 IFRD1 IFT27 IFT38 IFT56 IGHMBP2 IK IKZF4 IL4I1 IL6ST ILF3 IMMP1L INCENP ING1 INIP INO80 INO80C INPP5B INTS1 INTS12 INTS14 INTS3
INTS4 INTS5 INVS IP6K1 IPO11 IPO4 IPPK IQCB1 IQCH IRF4 ISCA2 ISG15 ISG20L2 ISOC2 ISY1 ITFG2 ITGA5 ITGA7 ITGAE ITGB4 ITK ITPKC ITSN1 IVD IZUMO4
JMJD8 JOSD2 JPT1 JPT2 JUP KANK3 KANSL1 KANSL2 KAT14 KAT6B KAT7 KATNB1 KATNIP KBTBD4 KCNAB2 KCTD10 KCTD2 KCTD5 KCTD7 KCTD9 KDELR1 KDM3A KDM4A KDM4B KDM4D
KDM6A KDM8 KHDC4 KHDRBS2 KHSRP KIAA1143 KIAA1191 KIF15 KIF18A KIF1B KIF22 KIF3B KIN KLF13 KLF5 KLHDC10 KLHL24 KMT2B KMT2D KMT5A KMT5C KNTC1 KPNB1 KRABD5 KRR1
LACTB LAMP1 LAMTOR4 LARP4B LARS1 LARS2 LASP1 LCA5 LCMT1 LENG1 LENG8 LIAS LIN37 LIN52 LIX1L LLGL1 LMAN2 LMAN2L LMBR1L LMBRD2 LMNB1 LMNTD2 LMTK2 LNX2 LONP2
LPCAT3 LPXN LRCH4 LRP12 LRRC27 LRRC28 LRRC45 LRRC47 LRRC56 LRRC59 LRRC74B LSM11 LSM5 LSM7 LSP1 LTN1 LYRM4 LYRM7 LYSMD1 LZIC LZTFL1 MACO1 MAEA MAF1 MAGI3
MAMDC4 MAML1 MAN2C1 MANBAL MANF MAP3K11 MAP3K12 MAP3K3 MAP3K7 MAP3K9 MAP4 MAPK8IP3 MAPKAPK5 MAPT MARCHF2 MARK4 MAST1 MASTL MAT2A MATCAP1 MBD1 MBTPS2 MCAT MCEE MCM3
MCM3AP MCM5 MCM6 MCOLN1 MCU MDH1B MEAK7 MECP2 MED15 MED16 MED19 MED23 MED29 MED30 MED4 MED6 MED7 MED8 MEF2B MEGF9 METAP1 METTL13 METTL14 METTL15 METTL23
METTL25 METTL5 MEX3C MGAT2 MGRN1 MICOS13 MIEF2 MIF4GD MIGA2 MIIP MINDY3 MIS12 MIS18A MIS18BP1 MITD1 MLH1 MLLT1 MLST8 MMAB MMADHC MMUT MON1B MORC2 MORC3 MORN1
MOSPD3 MPC1 MPHOSPH10 MPHOSPH8 MPND MPV17L2 MPZL1 MRM1 MRM3 MROH1 MRPL13 MRPL16 MRPL18 MRPL21 MRPL28 MRPL3 MRPL30 MRPL32 MRPL37 MRPL39 MRPL4 MRPL43 MRPL44 MRPL46 MRPL47
MRPL58 MRPS11 MRPS12 MRPS15 MRPS16 MRPS18C MRPS23 MRPS31 MRPS34 MRTFA MRTO4 MSANTD4 MSH2 MSH5 MSMO1 MTBP MTERF4 MTF1 MTF2 MTFR2 MTG2 MTIF2 MTMR12 MTMR4 MTMR9
MTOR MTR MUL1 MVD MVK MXD1 MXD4 MYCBP MYD88 MYG1 MYH10 MYH9 MYL11 MYL5 MZF1 NAA60 NABP2 NACC1 NAGPA NAIF1 NAPA NARF NAT10 NAXD NBR1
NCBP1 NCBP2 NCBP2AS2 NCK1 NCKAP1L NCOA2 NDOR1 NDUFA10 NDUFA11 NDUFA2 NDUFA7 NDUFAB1 NDUFAF1 NDUFAF5 NDUFAF8 NDUFB5 NDUFC2-KCTD14 NDUFS3 NDUFS7 NDUFS8 NDUFV1 NECTIN1 NEMP1 NEU1 NEURL2
NF2 NFATC2IP NFE2L1 NFKBIA NFX1 NFYB NFYC NGDN NHLRC3 NIPAL3 NKAIN4 NKTR NLK NME1 NME2 NME3 NMNAT1 NOB1 NOC3L NOC4L NOL6 NOL9 NOM1 NOP14 NOP53
NPAT NPHP4 NPLOC4 NR1H2 NR2C2 NR3C2 NR6A1 NRL NRXN2 NSDHL NSL1 NSMCE1 NTAN1 NUBP2 NUCB2 NUDC NUDT16 NUDT2 NUDT21 NUF2 NUFIP1 NUFIP2 NUMB NUP107 NUP214
NUP54 NUP85 NUP98 NXT1 OGFOD1 OGFOD3 ONECUT2 OPA1 ORC2 ORC3 ORC6 ORMDL2 ORMDL3 OS9 OSBP OSBPL2 OTUB2 OTUD5 OXLD1 OXSR1 P4HB PAAF1 PAAT PABPN1 PACS2
PACSIN2 PAF1 PAFAH1B2 PAFAH2 PAIP2B PAK1IP1 PALB2 PANK2 PARD6B PARP2 PARP3 PASK PBX2 PBX3 PBX4 PC PCBD2 PCBP2 PCF11 PCGF1 PCID2 PCLAF PCNT PCNX3 PCYOX1L
PCYT1A PDAP1 PDCD11 PDCD2 PDCD5 PDE4A PDE6D PDF PDIA4 PDIA6 PDP2 PDXP PEF1 PER1 PET100 PET117 PEX1 PEX11B PEX13 PEX14 PEX16 PEX3 PGAM5 PGAP2 PGD
PGP PHB2 PHF5A PHKG2 PHPT1 PHTF2 PHYH PI4K2A PIBF1 PIDD1 PIGF PIGL PIGM PIGN PIK3C2A PIK3R2 PIKFYVE PIN1 PITPNM1 PITRM1 PJA2 PKN2 PKNOX1 PLA2G15 PLAG1
PLCD3 PLCL1 PLEC PLEKHA8 PLIN3 PLLP PLPBP PMEL PMF1 PMS2 PNKD PNKP PNN PNPO POC1B POC1B-GALNT4 POLD2 POLDIP2 POLDIP3 POLG POLM POLQ POLR1D POLR2A POLR2I
POLR3A POLR3F POLR3K POLRMT POMT1 POP1 POP5 POU2F3 PPCDC PPCS PPFIBP1 PPIA PPIL4 PPIP5K2 PPM1B PPM1F PPM1K PPP1R12C PPP1R3F PPP1R7 PPP1R8 PPP2R1A PPP2R5A PPP2R5E PPP3CA
PPP6C PPP6R1 PPP6R3 PPWD1 PRADC1 PRAME PRDM4 PRKACA PRMT1 PROSER1 PROSER3 PRPF18 PRPF31 PRPF40A PRPF6 PRPF8 PRR11 PRR13 PRRC2B PSCA PSMA1 PSMA5 PSMB1 PSMB10 PSMB3
PSMB7 PSMC3 PSMC3IP PSMD11 PSMD3 PSME3 PSME3IP1 PSMF1 PSTK PTBP1 PTCD1 PTK2B PTPN13 PUM3 PURB PWP1 PWWP2A PXMP4 PYCR2 QPCTL R3HDM1 RAB11A RAB11B RAB39A RAB3A
RAB3D RAB40B RAB40C RAB4B RAB5B RAB5C RAB8A RABGAP1 RAD18 RAD23A RAD51AP1 RAD54L RAD9A RAF1 RANBP10 RANBP6 RANGAP1 RAP2B RAPGEF2 RARS2 RASAL2 RASSF7 RBBP5 RBIS RBL1
RBM14 RBM15 RBM27 RBM28 RBM39 RBM4 RBM42 RBM48 RBMX RBSN RCL1 RCN2 RECQL5 RELCH RER1 REXO1 RFWD3 RFX1 RFX2 RFXANK RGMB RGS5 RGS9BP RHCE RHPN1
RIDA RIF1 RIOK1 RMI1 RMI2 RNF181 RNF187 RNF26 RNF34 RNF4 RNF5 RNFT2 ROGDI RP2 RPA2 RPE RPGRIP1L RPIA RPL10A RPL11 RPL13A RPL18A RPL22 RPL26 RPL29
RPL36AL RPL37 RPL38 RPL9 RPLP0 RPS11 RPS14 RPS15 RPS15A RPS16 RPS17 RPS19BP1 RPS20 RPS6 RPS6KA5 RPS7 RPTOR RPUSD3 RRAGA RRAGC RRAS RRBP1 RRP15 RRP9 RSBN1L
RSPH14 RSPRY1 RSRC1 RSRC2 RTEL1-TNFRSF6B RTF2 RTN4 RTN4R RTRAF RTTN RUMY1 RUMY2 RUVBL1 RUVBL2 RWDD1 S100PBP SAMD10 SAMD4B SAMM50 SAMTOR SAP30BP SAP30L SARNP SARS2 SAXO1
SAXO6 SBDS SCAF1 SCAI SCGB2B2 SCP2 SCRIB SDF2L1 SDHAF1 SDHAF2 SDHD SEC11A SEC13 SEC22C SEL1L SELENOK SELENOO SEMA4F SERTAD2 SETD3 SETD5 SF1 SF3A2 SF3A3 SF3B5
SF3B6 SFPQ SFSWAP SFT2D3 SFXN5 SGSM2 SGTA SH2B1 SH3GL1 SHARPIN SHC1 SHKBP1 SHPK SIN3A SIRT1 SIRT2 SIVA1 SKA2 SKIC3 SKP2 SLBP SLC10A7 SLC15A4 SLC1A5 SLC24A1
SLC25A19 SLC25A25 SLC25A28 SLC25A3 SLC25A37 SLC25A42 SLC25A44 SLC25A51 SLC26A2 SLC27A4 SLC2A8 SLC30A6 SLC33A1 SLC35E1 SLC35F2 SLC39A1 SLC39A3 SLC46A3 SLC4A1AP SLC52A2 SLF2 SLFN5 SLX9 SMAD2 SMARCA2
SMG7 SMG8 SMIM26 SMIM7 SNAP29 SNAPC4 SND1 SNIP1 SNRNP200 SNRNP25 SNRNP40 SNRPA SNRPA1 SNRPB2 SNRPC SNRPD2 SNRPD3 SNX12 SNX16 SNX18 SNX32 SOS1 SOX9 SP1 SP2
SP3 SPAG7 SPATA2 SPATC1L SPC24 SPC25 SPG7 SPN SPPL2B SPRING SPRYD3 SPSB3 SPTLC1 SPTLC2 SRGAP2 SRGAP2C SRM SRP14 SRP9 SRRD SRRT SRSF6 SSBP1 SSNA1 SSR1
SSR3 ST13 ST3GAL2 ST8SIA4 STAG1 STAG3 STAP2 STARD3NL STARD5 STARD7 STAT2 STAT3 STIL STIP1 STK11 STK11IP STK40 STMN3 STOM STOML2 STPG1 STT3A STX16 STX16-NPEPL1 STX18
STX5 SUDS3 SUFU SUMF1 SUN2 SUPT5H SUPT7L SUPV3L1 SWSAP1 SYF2 SYT5 SYVN1 SZT2 TACO1 TAF11 TAF1C TAF3 TAF5L TANGO2 TAOK3 TARBP2 TARS2 TAS1R1 TATDN3 TBC1D10B
TBC1D14 TBC1D17 TBC1D19 TBC1D22A TBCB TBCE TBCEL TBL3 TBP TCEA1 TCEANC2 TCERG1 TCF19 TCF3 TCP1 TDRKH TECPR1 TECPR2 TEDC1 TEDC2 TEFM TEPSIN TESK2 TEX2 TFCP2
TFPT TGFBR1 THAP4 THBS1 THOP1 TIAM1 TICRR TIMM10B TIMM17A TIMM21 TIMM22 TIMM29 TIMM44 TIMM8B TIMMDC1 TM9SF4 TMA7 TMBIM4 TMBIM6 TMCC2 TMED1 TMEM115 TMEM134 TMEM160 TMEM161A
TMEM167A TMEM167B TMEM179B TMEM184C TMEM191C TMEM203 TMEM205 TMEM208 TMEM218 TMEM242 TMEM25 TMEM259 TMEM267 TMEM38A TMEM41A TMEM45A TMEM53 TMEM59 TMEM60 TMEM69 TMEM70 TMEM9 TMEM97 TMTC4 TMUB2
TMX2 TNFRSF10B TNKS TNRC6B TOB2 TOM1L2 TOMM22 TOMM40 TOMM40L TOP2A TOP2B TOP3B TOR1A TP53BP1 TPCN1 TPD52L2 TPK1 TPRG1L TPRKB TPRN TPX2 TRAF2 TRAF7 TRAFD1 TRAIP
TRAM1 TRAPPC2 TRAPPC2B TRAPPC6A TRIAP1 TRIM35 TRIM45 TRIM46 TRIM68 TRIM7 TRIM9 TRIOBP TRIP10 TRIP4 TRMT1 TRMT10C TRMT44 TRMT61B TRMU TRNAU1AP TROAP TRPC4AP TSEN54 TSLIG3C TSNAX
TSNAX-DISC1 TSNAXIP1 TSPAN10 TSPAN15 TSPAN31 TSPOAP1 TSR1 TSR2 TSR3 TSSC4 TSTD2 TTBK2 TTC13 TTC21A TTC23 TTC31 TTC5 TTC9C TTF2 TTLL5 TUBB4B TUBGCP3 TUBGCP6 TUFM TWNK
TXNDC16 TXNL4B TYK2 TYW1 TYW1B U2AF2 U2SURP UBALD1 UBALD2 UBE2C UBE2F UBE2F-SCLY UBE2M UBE2S UBFD1 UBP1 UBQLN1 UBXN1 UBXN6 UCP2 UGP2 UMAD1 UMPS UNG UPRT
UQCC4 UQCRH URB2 URM1 USE1 USF3 USP5 UVRAG UVSSA VAC14 VAMP4 VARS2 VBP1 VCP VEZT VIRMA VMA12 VMAC VPS13D VPS25 VPS26B VPS28 VPS33A VPS35 VPS39
VPS4B VPS50 VPS51 VPS72 VRK1 VRK3 VTI1A VWA7 WASF2 WASHC3 WASHC5 WBP1 WBP11 WBP1L WDCP WDR12 WDR24 WDR25 WDR31 WDR37 WDR45 WDR53 WDR6 WDR81 WDR89
WFS1 WHAMM WIPI1 WIZ XAB2 XPC XPNPEP3 XPO1 XPO6 XRCC3 XRCC4 XTBD1 YARS1 YBEY YBX1 YIF1A YIPF2 YJU2 YJU2B YWHAQ YY1 ZBED8L ZBTB18 ZBTB20 ZBTB22
ZBTB3 ZBTB32 ZBTB37 ZBTB4 ZBTB48 ZBTB5 ZC2HC1C ZC3H10 ZC3H3 ZC3H6 ZC3H7A ZC3HC1 ZCCHC17 ZCCHC4 ZDHHC12 ZDHHC5 ZDHHC6 ZDHHC9 ZFAND4 ZFP41 ZFP91 ZFP91-CNTF ZFPL1 ZFPM2 ZFTRAF1
ZFYVE21 ZFYVE26 ZIK1 ZKSCAN8 ZMAT2 ZMPSTE24 ZMYM2 ZMYM5 ZNF10 ZNF100 ZNF101 ZNF132 ZNF134 ZNF138 ZNF141 ZNF143 ZNF148 ZNF165 ZNF169 ZNF17 ZNF174 ZNF200 ZNF211 ZNF213 ZNF250
ZNF256 ZNF26 ZNF273 ZNF277 ZNF302 ZNF324 ZNF324B ZNF354A ZNF367 ZNF384 ZNF398 ZNF407 ZNF416 ZNF417 ZNF418 ZNF419 ZNF425 ZNF430 ZNF431 ZNF44 ZNF443 ZNF460 ZNF461 ZNF493 ZNF514
ZNF519 ZNF524 ZNF530 ZNF543 ZNF547 ZNF548 ZNF550 ZNF551 ZNF552 ZNF555 ZNF556 ZNF563 ZNF564 ZNF57 ZNF574 ZNF579 ZNF580 ZNF581 ZNF584 ZNF587B ZNF595 ZNF597 ZNF599 ZNF623 ZNF626
ZNF646 ZNF652 ZNF654 ZNF66 ZNF669 ZNF670 ZNF670-ZNF695 ZNF671 ZNF672 ZNF678 ZNF680 ZNF687 ZNF691 ZNF695 ZNF709 ZNF718 ZNF721 ZNF724 ZNF726 ZNF736 ZNF764 ZNF77 ZNF772 ZNF773 ZNF774
ZNF775 ZNF776 ZNF785 ZNF786 ZNF791 ZNF799 ZNF8 ZNF805 ZNF823 ZNF830 ZNF837 ZNF85 ZNF875 ZNF891 ZNF91 ZNHIT2 ZNHIT3 ZNRD2 ZRANB3 ZSCAN12 ZSCAN20 ZSCAN21 ZSCAN31 ZSCAN32 ZSCAN5A
ZSWIM1 ZSWIM3 ZSWIM4 ZSWIM9 ZZZ3
